Organism: Homo sapiens
Source: Harmonizome dataset TargetScan Predicted Conserved microRNA Targets
Set type: microRNA
Association: target gene-microRNA associations predicted using conserved miRNA seed sequences
Measurement: association by computational motif search

Genes (284):
GPR161, NAA16, ORAI3, STYK1, WNT9B, PIF1, SLC34A2, EFEMP2, RSU1, METAP1, TAF5, SEC22B, CLMP, HMG20A, RETREG1, EN1, PHF23, TOP1, COL17A1, HELZ, CCDC43, DENR, TIGD3, FJX1, DUSP6,
FOXN3, WDR76, HMGA2, POLR2F, POLD3, NUAK1, TBX15, SAXO6, PRMT6, VBP1, ZSCAN12, STK17A, PLEKHH2, PDE1B, SGCZ, ARL5A, TMOD3, TMEM64, FAM117B, KLF12, WNT2B, CPD, OSBP, ENC1, USP14,
SAMD14, FNDC9, CREB5, RIPK1, TOX2, BARX2, RGL1, TLK1, PMPCB, ATXN10, TRIM66, P3H2, HOXA10, DCC, CALB1, GRAMD4, FAM168B, PMEPA1, ZSWIM7, CAMK2A, FAM107B, RBM19, KPNA1, MRAS, NDST3,
LYZ, UBE2Z, TCF20, TGOLN2, XPO5, CPT1A, SNTA1, ANGPTL2, CLEC16A, KCNK10, YIPF6, KPNA6, CORO2A, UBE3A, WASL, KIAA1210, NBN, MDN1, EIF2S1, DDX3X, CCNDBP1, CDH2, SGTB, ZNF710, NLN,
ZNF384, OPCML, MID1, FAM120A, NRARP, ZHX3, ZNF395, COL8A2, RBM15B, FGF7, LBH, TSPAN5, PSIP1, EPHA1, LEPR, DIPK2B, ERBB4, BAHD1, SH3RF2, DNAJC21, KLHL5, MED26, HUNK, TMEM39A, DDX3Y,
B3GNT1, SLC1A3, SLC4A10, FREM2, WTAP, GLI3, TTC28, KCNE3, DCX, HAS3, BCR, TACC2, GCC1, FAM170A, AHRR, KCNQ3, RFX5, SRSF6, HOXD13, DPH6, DESI2, TMEM121B, ZDHHC17, RAB1B, ZNF410,
CNOT6L, BHLHE40, ZNF48, LRRC4B, EIF4E3, ETF1, MYT1L, BHLHE41, ARSB, HMGN2, PHLPP2, ROBO2, IGSF9B, COTL1, C10orf53, TLE3, VCL, UBE2R2, SOX11, TRPC5, TIMM10B, STARD13, BCL2L11, PPP1R3F, FAM76A,
SDHC, PI4K2A, CAPN15, DESI1, OGT, METTL9, EYA3, PRKAA1, SFXN5, NAPEPLD, PIK3C2B, VAPB, DCP1A, SIN3A, GYS1, BTG2, TANC2, FZD3, NONO, AGAP1, EBF4, CMTM3, TUB, ASPRV1, TMT1A,
PEG10, PLP1, TNPO3, CNST, NFE2L1, NANOS1, CRTC2, GABRE, FUZ, SUPT16H, ACSL4, CALM1, CFAP263, MPDU1, OPN5, STAT5B, NCKAP5L, EDEM1, PPP6R1, PRRT2, FOXH1, CNTNAP1, SFRP1, CELSR3, SMIM3,
ERGIC1, ATG9A, PTPRF, CADM3, PDCD6IP, HLCS, ZNRF3, TSPYL4, NFASC, KRT80, MN1, ARMH3, NCAN, SCNM1, TNFAIP8L2-SCNM1, ADRA2B, HIF1AN, TXLNA, PPP1R9B, KCNA6, KCNJ10, PSKH1, TIMM17B, KPNA4, SP6,
PTCH1, PTPN14, WWTR1, LPP, MFAP3L, MDGA1, MEX3A, ERP44, CDS2, ARRB1, ST8SIA2, ZNF697, CAMK2B, STX17, APLN, AKT2, UBN2, CNP, EHF, PAK2, XYLT1, INO80D, ATP2B2, SH3BP2, ARAP1,
CYB5D1, LRRC58, PPARA, RNF41, BSDC1, ANTXR2, TMOD2, KLF13, ICE2

Gene list: hsa-miR-4685-3p
Link: http://www.targetscan.org/cgi-bin/targetscan/vert_70/targetscan.cgi?mirg=hsa-miR-4685-3p
